M15.38 T cells
Homo sapiens, BloodGen3 blood transcription modules

Module aggregate: A1
Method: co-expression across 16 blood transcriptome conditions

Genes (32):
- ABHD14A (abhydrolase domain containing 14A)
- CA5B (carbonic anhydrase 5B)
- CD248 (CD248 molecule)
- CD27 (CD27 molecule)
- CD3E (CD3 epsilon subunit of T-cell receptor complex)
- CFAP68 (cilia and flagella associated protein 68)
- CLECL1 (C-type lectin like 1)
- DBP (D-box binding PAR bZIP transcription factor)
- DNAJC24 (DnaJ heat shock protein family (Hsp40) member C24)
- EEIG1 (estrogen-induced osteoclastogenesis regulator 1)
- FLT3LG (fms related receptor tyrosine kinase 3 ligand)
- GNPDA2 (glucosamine-6-phosphate deaminase 2)
- GPA33 (glycoprotein A33)
- GPR183 (G protein-coupled receptor 183)
- HLA-DQB1 (major histocompatibility complex, class II, DQ beta 1)
- HSF2 (heat shock transcription factor 2)
- IL7R (interleukin 7 receptor)
- ITGB3BP (integrin subunit beta 3 binding protein)
- ITM2A (integral membrane protein 2A)
- LOC642161
- LOC729101
- HS.355933
- HS.481464
- PLCG1 (phospholipase C gamma 1)
- RASGRP1 (RAS guanyl releasing protein 1)
- SCML1 (Scm polycomb group protein like 1)
- SLAMF1 (signaling lymphocytic activation molecule family member 1)
- SLAMF6 (SLAM family member 6)
- SLC16A10 (solute carrier family 16 member 10)
- SOX8 (SRY-box transcription factor 8)
- TMEM204 (transmembrane protein 204)
- TMEM223 (transmembrane protein 223)
